Organism: Homo sapiens
Source: Harmonizome dataset HMDB Metabolites of Enzymes
Set type: metabolite
Association: protein-metabolite associations by manual literature curation
Measurement: association by literature curation

Genes (80):
- PLSCR4 (phospholipid scramblase 4)
- PITPNM2 (phosphatidylinositol transfer protein membrane associated 2)
- PIGY (phosphatidylinositol glycan anchor biosynthesis class Y)
- PLCB4 (phospholipase C beta 4)
- PIGO (phosphatidylinositol glycan anchor biosynthesis class O)
- PIK3CD (phosphatidylinositol-4,5-bisphosphate 3-kinase catalytic subunit delta)
- PLCB1 (phospholipase C beta 1)
- ATP9A (ATPase phospholipid transporting 9A)
- PIGC (phosphatidylinositol glycan anchor biosynthesis class C)
- ATP10D (ATPase phospholipid transporting 10D (putative))
- PITPNM3 (PITPNM family member 3)
- ATP8A1 (ATPase phospholipid transporting 8A1)
- INPP5D (inositol polyphosphate-5-phosphatase D)
- ATP8B1 (ATPase phospholipid transporting 8B1)
- PLCD4 (phospholipase C delta 4)
- PLCH2 (phospholipase C eta 2)
- PIGW (phosphatidylinositol glycan anchor biosynthesis class W)
- PLEKHA8 (pleckstrin homology domain containing A8)
- PLSCR1 (phospholipid scramblase 1)
- PIGH (phosphatidylinositol glycan anchor biosynthesis class H)
- PTDSS2 (phosphatidylserine synthase 2)
- PLCXD1 (phosphatidylinositol specific phospholipase C X domain containing 1)
- PLCD1 (phospholipase C delta 1)
- ATP8B2 (ATPase phospholipid transporting 8B2)
- PLCD3 (phospholipase C delta 3)
- PIK3C3 (phosphatidylinositol 3-kinase catalytic subunit type 3)
- PIGB (phosphatidylinositol glycan anchor biosynthesis class B)
- PIGA (phosphatidylinositol glycan anchor biosynthesis class A)
- PIGT (phosphatidylinositol glycan anchor biosynthesis class T)
- PTEN (phosphatase and tensin homolog)
- ATP8B3 (ATPase phospholipid transporting 8B3)
- PITPNB (phosphatidylinositol transfer protein beta)
- PITPNM1 (phosphatidylinositol transfer protein membrane associated 1)
- PIGS (phosphatidylinositol glycan anchor biosynthesis class S)
- PLSCR2 (phospholipid scramblase 2)
- PIK3CB (phosphatidylinositol-4,5-bisphosphate 3-kinase catalytic subunit beta)
- ACAP1 (ArfGAP with coiled-coil, ankyrin repeat and PH domains 1)
- PITPNA (phosphatidylinositol transfer protein alpha)
- ATP8B4 (ATPase phospholipid transporting 8B4 (putative))
- PITPNC1 (phosphatidylinositol transfer protein cytoplasmic 1)
- PIGU (phosphatidylinositol glycan anchor biosynthesis class U)
- ATP8A2 (ATPase phospholipid transporting 8A2)
- PIGL (phosphatidylinositol glycan anchor biosynthesis class L)
- INPPL1 (inositol polyphosphate phosphatase like 1)
- ATP10B (ATPase phospholipid transporting 10B (putative))
- PIP4P2 (phosphatidylinositol-4,5-bisphosphate 4-phosphatase 2)
- PIGF (phosphatidylinositol glycan anchor biosynthesis class F)
- PIGN (phosphatidylinositol glycan anchor biosynthesis class N)
- PLCB3 (phospholipase C beta 3)
- PTDSS1 (phosphatidylserine synthase 1)
- PLCB2 (phospholipase C beta 2)
- PIGX (phosphatidylinositol glycan anchor biosynthesis class X)
- PLCH1 (phospholipase C eta 1)
- PLCZ1 (phospholipase C zeta 1)
- ATP11B (ATPase phospholipid transporting 11B (putative))
- PLCG1 (phospholipase C gamma 1)
- ATP10A (ATPase phospholipid transporting 10A (putative))
- PIK3CG (phosphatidylinositol-4,5-bisphosphate 3-kinase catalytic subunit gamma)
- PIGM (phosphatidylinositol glycan anchor biosynthesis class M)
- PREX1 (phosphatidylinositol-3,4,5-trisphosphate dependent Rac exchange factor 1)
- TPTE2 (transmembrane phosphoinositide 3-phosphatase and tensin homolog 2)
- PLSCR5 (phospholipid scramblase family member 5)
- PIGZ (phosphatidylinositol glycan anchor biosynthesis class Z (Gwada blood group))
- PIK3CA (phosphatidylinositol-4,5-bisphosphate 3-kinase catalytic subunit alpha)
- PLSCR3 (phospholipid scramblase 3)
- PIGG (phosphatidylinositol glycan anchor biosynthesis class G (EMM blood group))
- CAVIN2 (caveolae associated protein 2)
- PIP4P1 (phosphatidylinositol-4,5-bisphosphate 4-phosphatase 1)
- PLCE1 (phospholipase C epsilon 1)
- PIGV (phosphatidylinositol glycan anchor biosynthesis class V)
- PIGQ (phosphatidylinositol glycan anchor biosynthesis class Q)
- PLCG2 (phospholipase C gamma 2)
- ASAP1 (ArfGAP with SH3 domain, ankyrin repeat and PH domain 1)
- PLCXD3 (phosphatidylinositol specific phospholipase C X domain containing 3)
- ATP11C (ATPase phospholipid transporting 11C (ATP11C blood group))
- PLA1A (phospholipase A1 member A)
- PLCXD2 (phosphatidylinositol specific phospholipase C X domain containing 2)
- PLTP (phospholipid transfer protein)
- ATP11A (ATPase phospholipid transporting 11A)
- PISD (phosphatidylserine decarboxylase)

Gene list: PIP(20:4(5Z,8Z,11Z,14Z)/18:0)
Link: http://www.hmdb.ca/metabolites/HMDB10016
